Organism: Mus musculus
Source: Alliance of Genome Resources curated wild-type expression
Aspect: anatomical structure

Genes expressed here (4):
- Ano1 (anoctamin 1, calcium activated chloride channel): (TS28, RT-PCR) PMID:36388955; (TS28, western) PMID:36388955
- Plp1 (proteolipid protein (myelin) 1): (TS23, immunohistochemistry) PMID:15139298
- Pygm (muscle glycogen phosphorylase): (TS23, RNA in situ) PMID:21267068
- Tmem14c (transmembrane protein 14C): (TS23, RNA in situ) PMID:21267068

Structure: transversus abdominis
Identifier: EMAPA:18165
Parent terms: is a anterior abdominal wall muscle; is a skeletal muscle
